FLUPIRTINE
Homo sapiens, DGIdb

Targets (16):
- CBX1 (chromobox 1): DTC
- CYP2D6 (cytochrome P450 family 2 subfamily D member 6 (gene/pseudogene)): DTC
- CYP3A4 (cytochrome P450 family 3 subfamily A member 4): DTC
- EHMT2 (euchromatic histone lysine methyltransferase 2): DTC
- EYA2 (EYA transcriptional coactivator and phosphatase 2): DTC
- HIF1A (hypoxia inducible factor 1 subunit alpha): DTC
- HLA-DQB1 (major histocompatibility complex, class II, DQ beta 1): PharmGKB
- HLA-DRB1 (major histocompatibility complex, class II, DR beta 1): PharmGKB
- HSD17B10 (hydroxysteroid 17-beta dehydrogenase 10): DTC
- KCNJ3 (potassium inwardly rectifying channel subfamily J member 3): TdgClinicalTrial
- KCNJ5 (potassium inwardly rectifying channel subfamily J member 5): TdgClinicalTrial
- KCNJ6 (potassium inwardly rectifying channel subfamily J member 6): TdgClinicalTrial
- KCNJ9 (potassium inwardly rectifying channel subfamily J member 9): TdgClinicalTrial
- KCNQ2 (potassium voltage-gated channel subfamily Q member 2): activator; GuideToPharmacology
- RGS4 (regulator of G protein signaling 4): DTC
- VDR (vitamin D receptor): DTC
